Organism: Homo sapiens
Source: Harmonizome dataset GO Biological Process Annotations 2025
Set type: biological process
Association: gene-biological process associations from curated gene annotations
Measurement: association by literature curation

Genes (18):
ACTN1 ACTN2 ACTN3 ACTN4 ANK2 BIN1 CAV3 CHRNB1 DMD EFEMP2 ENG HEY2 KDM1A LOC102724023 MEGF10 RAMP2 SDC1 SGCZ

Gene list: muscle cell development
The process whose specific outcome is the progression of a muscle cell over time, from its formation to the mature structure. Muscle cell development does not include the steps involved in committing an unspecified cell to the muscle cell fate. (Gene Ontology, GO_0055001)
Link: http://amigo.geneontology.org/amigo/term/GO:0055001
